Organism: Homo sapiens
Source: Harmonizome dataset HMDB Metabolites of Enzymes
Set type: metabolite
Association: protein-metabolite associations by manual literature curation
Measurement: association by literature curation

Genes (34):
APOE, MOGAT3, LIPF, APOC3, LPL, CEL, SLC27A1, LIPA, DGAT2, LIPC, MOGAT1, CPT1B, P4HB, MTTP, PNPLA4, APOA4, APOA1, CPT1A, MOGAT2, DGAT1, PNLIPRP1, PNLIP, LIPE, PNLIPRP2, PNPLA3,
MGLL, CD36, APOA5, CETP, CPT2, PLB1, APOB, CES1, LIPG

Gene set: TG(20:5(5Z,8Z,11Z,14Z,17Z)/o-18:0/22:6(4Z,7Z,10Z,13Z,16Z,19Z))
Link: http://www.hmdb.ca/metabolites/HMDB55803
